GO term: compound eye morphogenesis
Species: Drosophila melanogaster
Database: Gene Ontology annotations
Description: The morphogenetic process in which the anatomical structures of the compound eye are generated and organized. The adult compound eye is a precise assembly of 700-800 ommatidia. Each ommatidium is composed of 20 cells, identified by cell type and position. An example of compound eye morphogenesis is found in Drosophila melanogaster.
Identifier: GO:0001745
Synonyms: insect-type retina morphogenesis
Parent terms: is a eye morphogenesis; part of compound eye development
Child terms with annotated genes: compound eye photoreceptor cell differentiation (187); progression of morphogenetic furrow involved in compound eye morphogenesis (8); mystery cell differentiation (1); second mitotic wave involved in compound eye morphogenesis (7); cell proliferation involved in compound eye morphogenesis (2); establishment of ommatidial planar polarity (57); compound eye cone cell differentiation (12); compound eye retinal cell programmed cell death (13); compound eye corneal lens morphogenesis (1)
Aspect: biological process
Evidence codes: IDA direct assay; IEA electronic annotation; IGI genetic interaction; IMP mutant phenotype; NAS non-traceable author statement

Genes annotated directly (91):
- alphaSnap (alpha Soluble NSF attachment protein): involved in, IMP PMID:15102912
- ara (araucan): involved in, IMP PMID:14602079
- Arf1 (ADP ribosylation factor 1): involved in, IMP PMID:21976699
- Arf6 (ADP ribosylation factor 6): involved in, IGI with Efa6 PMID:21976699; IGI with rst PMID:21976699; IGI with siz PMID:21976699; IGI with hbs PMID:21976699; 1 more
- ArfGAP3 (ADP-ribosylation factor GTPase activating protein 3): involved in, IGI with cindr PMID:21976699; IMP PMID:21976699
- arm (armadillo): involved in, IMP PMID:14602079
- Arpc1 (Actin-related protein 2/3 complex, subunit 1): involved in, IMP PMID:11854309
- arr (arrow): involved in, IMP PMID:14602079
- Asap (ArfGAP with SH3 domain, ankyrin repeat and PH domain): involved in, IMP PMID:21976699
- ast (asteroid): involved in, IMP PMID:17247151
- aux (auxilin): involved in, IMP PMID:18256200
- bi (bifid): involved in, IMP PMID:14602079
- bnl (branchless): involved in, IMP PMID:22384378
- btl (breathless): involved in, IMP PMID:22384378
- caup (caupolican): involved in, IMP PMID:14602079
- ci (cubitus interruptus): involved in, IMP PMID:16651542
- cindr (CIN85 and CD2AP related): involved in, IMP PMID:18362180; IGI with Efa6 PMID:21976699; IGI with siz PMID:21976699; IGI with ArfGAP3 PMID:21976699
- crb (crumbs): involved in, IGI with ex PMID:20498073; IGI with Mer PMID:20498073; IGI with kibra PMID:20498073; IMP PMID:20498073; 1 more
- CSN8 (COP9 signalosome subunit 8): involved in, IMP PMID:18298797
- ct (cut): involved in, IMP PMID:37065850
- Cyfip (Cytoplasmic FMR1 interacting protein): involved in, IMP PMID:21884694
- dome (domeless): involved in, IMP PMID:15170700
- dpp (decapentaplegic): involved in, IMP PMID:17428827; IMP PMID:8681796
- Dref (DNA replication-related element factor): involved in, IMP PMID:11585906
- dsh (dishevelled): involved in, IMP PMID:14602079
- Efa6 (Exchange factor for Arf 6): involved in, IGI with Arf6 PMID:21976699; IGI with cindr PMID:21976699
- eff (effete): involved in, IMP PMID:9475739
- Egm (Enigma): involved in, IGI with N PMID:8913755
- ex (expanded): involved in, IMP PMID:17258190; IGI with crb PMID:20498073
- ey (eyeless): involved in, IMP PMID:11153010; IMP PMID:15973436
- eyg (eyegone): involved in, IMP PMID:14702038; IMP PMID:15973436
- fng (fringe): involved in, IMP PMID:14702038
- foxo (forkhead box, sub-group O): involved in, IMP PMID:15843412
- frc (fringe connection): involved in, IMP PMID:11533661
- fred (friend of echinoid): involved in, IMP PMID:12679104
- fz (frizzled): involved in, IMP PMID:21811578
- fzr (fizzy-related): involved in, IMP PMID:16098963
- gl (glass): involved in, IMP PMID:27105580
- hbs (hibris): involved in, IMP PMID:20599904; NAS PMID:20599904; IGI with Arf6 PMID:21976699
- hh (hedgehog): involved in, IMP PMID:16651542
- hop (hopscotch): involved in, IMP PMID:15170700
- hpo (hippo): involved in, IMP PMID:29702674
- Hrb87F (Heterogeneous nuclear ribonucleoprotein at 87F): involved in, IGI with UniProtKB:Q92879 PMID:17698010; IEA
- Hrb98DE (Heterogeneous nuclear ribonucleoprotein at 98DE): involved in, IGI with UniProtKB:Q92879 PMID:17698010; IEA
- hyx (hyrax): involved in, IMP PMID:16630820
- kibra (kibra): involved in, IGI with crb PMID:20498073
- kirre (kin of irre): involved in, IDA PMID:20599904; IMP PMID:20599904; NAS PMID:20599904
- klar (klarsicht): involved in, IMP PMID:10556085
- Lam (Lamin): involved in, IMP PMID:15996653
- M6 (M6): involved in, IMP PMID:22762289
- Mad (Mothers against dpp): involved in, IMP PMID:17428827; IGI with dpp PMID:8681796
- Med (Medea): involved in, IMP PMID:9502733
- Mer (Merlin): involved in, IGI with crb PMID:20498073
- mir-263b (mir-263b stem loop): involved in, IGI with mir-bft PMID:20563308
- mir-bft (bereft): involved in, IMP PMID:20563308
- mirr (mirror): involved in, IMP PMID:14602079
- Mitf (mitf): involved in, IMP PMID:15166150
- N (Notch): involved in, IMP PMID:14702038; IMP PMID:16039641; IMP PMID:18166433; IMP PMID:2792755; 1 more
- nej (nejire): involved in, IMP PMID:15514061
- Nepl15 (Neprilysin-like 15): involved in, IMP PMID:22952997
- Ns2 (Nucleostemin 2): involved in, IMP PMID:20944412
- oc (ocelliless): involved in, IMP PMID:12967559
- Optix (optix): involved in, IMP PMID:16125693
- p120ctn (p120 catenin): involved in, IGI with shg PMID:18166433; IGI with Rho1 PMID:18166433; IMP PMID:18166433
- pelo (pelota): involved in, IMP PMID:7588080
- Prim2 (DNA primase subunit 2): involved in, IMP PMID:11102374
- pyd (polychaetoid): involved in, IMP PMID:18423436
- Rab11 (Rab11): involved in, IMP PMID:16172984
- Rab6 (Rab6): involved in, IGI with N PMID:8913755
- RacGAP84C (Rac GTPase activating protein at 84C): involved in, IMP PMID:11509670
- rdx (roadkill): involved in, IMP PMID:16651542
- Rho1 (Rho1): involved in, IGI with p120ctn PMID:18166433
- rst (roughest): involved in, IMP PMID:16380111; IMP PMID:17428827; IMP PMID:18166433; IDA PMID:20599904; 2 more
- ru (roughoid): involved in, IMP PMID:20957186
- SCAR (SCAR): involved in, IMP PMID:11854309
- sd (scalloped): involved in, IMP PMID:17110491
- shg (shotgun): involved in, IMP PMID:17428827; IGI with p120ctn PMID:18166433
- siz (schizo): involved in, IGI with Arf6 PMID:21976699; IGI with cindr PMID:21976699
- smo (smoothened): involved in, IMP PMID:16651542
- sns (sticks and stones): involved in, IMP PMID:20599904
- so (sine oculis): involved in, IMP PMID:16125693
- Spf45 (Spf45): involved in, IGI with UniProtKB:P54253 PMID:18337722
- sty (sprouty): involved in, IMP PMID:16481357
- Ten-m (Tenascin major): involved in, IMP PMID:17685476
- tkv (thickveins): involved in, IMP PMID:17428827; IMP PMID:8681796
- tsr (twinstar): involved in, IMP PMID:18423434
- upd1 (unpaired 1): involved in, IMP PMID:15170700
- Vav (Vav guanine nucleotide exchange factor): involved in, IMP PMID:25813543
- vg (vestigial): involved in, IMP PMID:17110491
- wg (wingless): involved in, IMP PMID:14602079; IMP PMID:20140910; IMP PMID:21811578; IMP PMID:29702674
- wls (wntless): involved in, IMP PMID:16678096

Complexes and other annotated entities (3):
- rst cell adhesion complex: involved in, IDA PMID:20599904
- kirre cell adhesion complex: involved in, IDA PMID:20599904
- hbs-kirre cell adhesion complex: involved in, NAS PMID:20599904

Further genes annotated to more specific terms (198):
trol, ksr, ec, Pez, Dark, Syn2, Cdc42, rho, drk, PIG-S, CSN4, hth, sca, ninaG, shi, Smyd4-1, PQBP1, klu, Doa, Sos, stan, nmo, Fur2, Frl, Ser,
eya, Ras85D, fry, kay, sano, Rip11, Rok, Nrk, CycE, trr, dos, Rala, Vps4, l(2)gl, mask, seq, p47, ds, amon, snama, sev, dgo, Usp5, Mob2, Blimp-1,
Dab, Shc, CadN, ave, Sec6, Pph13, Past1, wts, ttk, CG12605, RhoGAP100F, Rac1, scrib, SP2353, fj, EMC3, bun, sdk, rno, svp, noc, Cka, Chc, Smyd4-2, E(spl)mdelta-HLH,
yki, mbl, chp, Drice, Lis-1, Amph, Smyd4-4, spi, pnt, Smyd4-3, salm, daw, pk, Delta, melt, ss, Synd, Moe, Ire1, vimar, pros, elB, emc, dysc, Nek2,
Hr3, Smox, 14-3-3epsilon, prom, aop, Dronc, Egfr, Jra, GAA1, Pcyt1, Slik, Raf, csw, Alk, ecd, boi, PIG-C, Pten, msi, rg, spg, Tak1, rl, ro, ft,
msk, lola, Lar, tld, Actbeta, Cam, myo, boss, rumi, tau, capt, put, B-H2, Dsor1, Strica, aPKC, fw, Cbl, Atx2, Rap1, lz, scrt, mts, mbt, Mtl,
faf, didum, rau, phyl, eys, ato, cnk, gbb, PIG-V, dac, Cdc16, Usp47, chn, sav, jeb, Nf-YA, Tao, Abl, Liprin-alpha, sv, vn, Vang, bdl, grh, cno,
dpn, rin, B-H1, tutl, Rich, EcR, ninaE, br, aos, 14-3-3zeta, dachs, peb, PDZ-GEF, Su(dx), bdg, sens, sina, DCTN1-p150, mir-7, CSN5, CadN2, S, klg
